Organism: Mus musculus
Source: Enrichr library Allen Brain Atlas
Set type: genes expressed above or below the brain average in a brain structure
Resource: http://www.brain-map.org/

Up-regulated or higher (301):
Ikzf1 Zg16 Cfb Otor Cox16 Hoxd10 Psmg2 Izumo1 Smc1b Hes7 Prdm9 Tmem95 Cd180 Aldh2 Rnf38 Ephx3 Vpreb3 Tmem161b Slc7a6os Rpp21 Rbm11 Maml3 Smc5 Gpx7 Golga5
Fam178b Chtf18 Aaas Upk1b Lrit2 Commd8 Slc5a12 DUSP13 Zfp354a Rpl37 Spaca7 Kera Grap2 Accs Cdc14a Crebzf Il20rb Pkd1l1 Lmbr1l Pacc1 Or2t1 Cant1 Ms4a8a Lman1l Nupr1
Cldn7 Lrtm1 Mat1a Slc26a1 TTC30A Irx1 Mkrn1 Emg1 Slitrk6 Egf Wif1 Sytl4 Fastkd5 St6galnac4 Wdr55 Spag11b Ca3 Trib3 Mybpc2 Emp3 Pdik1l Nme5 Krt14 Klkb1 Hhat
Sncaip Myoz1 Gpr55 Gjb5 Chpt1 Phospho2 Baiap2l2 Zfp263 Tmem165 Tmem97 Armcx3 Socs4 Kdm4b Apoc4 Ctxn2 Hsd3b1 Miox Pold2 Pla1a Nkpd1 F3 Me2 Zfp346 Baiap2l1 Myl9
Cop1 Itln1 Cd300c Calr3 Matn1 Plek2 Gpr22 Cpn1 Cyp39a1 C6ORF211 Bpi Adh4 Birc5 Kif18a Ghrhr Serping1 P3h1 Cav1 Pts Tex11 Tbrg4 Snx6 Ythdf2 Parvg Mapk1ip1l
Mpzl2 Rpl12 Col1a1 Mafk Hpx Ctsk C11ORF86 Lad1 Vtn Nyx Mylk Aldh9a1 Sell Galnt13 Lrrc10 Hdc Abcc9 Usp21 Myh7 Slc6a12 Hlx Tmprss11d Cnga2 Myot Gemin4
Cxcr1 Slc5a11 Shroom1 Wfdc1 CYP4F22 Chst7 Angptl7 Degs2 Afm Retn Nkain4 Pitx2 Btn1a1 Duoxa1 Catsper3 Cdc42ep5 Slamf1 Rnf135 Rwdd2b Btn2a2 Efhd1 Fcgrt Il13ra1 Tigd3 Hook3
CSHL1 Anxa4 Cyp26a1 Ccn4 PIH1D3 Col9a1 Tmc6 Lox Ndst2 Spink1 Ryr3 Fgl2 Crip3 Pla2g4a Tap2 Fbxo32 Caps2 Clcc1 Atpaf2 Aldh18a1 Clec12a Rnf170 Nufip1 Gfpt2 Mgarp
Bckdk Ppox Tmem45b Clnk C2ORF49 Smtn Cd86 Il6ra Mypn Pilra Lztfl1 Peli2 Tslp Rnase9 Slc5a2 Frem1 Opn1mw Kif18b Rsu1 Tm9sf4 Vkorc1 Rnf40 Zc3h8 Gpr142 Cacng1
Abca13 Serpina12 Haus4 Rnf139 Btc Mctp1 Cenpq Nlrp2 Bbs10 Txnrd2 C1d Myl12b Cst11 Tbc1d8b Adm Cdk20 Fcer1g Plac1 Nudcd2 Nup155 Cp Mccc1 Sla2 Lypd3 Stk3
Chrdl1 Suox Serpinb12 C2ORF57 Edem1 Col5a2 Mbd3l1 MZT2A Zdhhc4 Gnb1l Txnip Higd1c Lamb2 Ascl2 Mtx2 Chrm5 Actl7b Ggcx Cmtm8 Impa2 Asb15 Nlrx1 Cartpt S100a6 Igbp1
Slc16a10 Cenpo Arhgap17 Nlrc4 Arpc1b LOC102723899 Slc67a1 Fzd2 Cideb Csn2 Cela1 G3bp1 Zbp1 Gys2 Hadh Sap18 Nipsnap3a Tmem209 Il1rn Wnt3a C10ORF128 Gucy2c Capn9 Gpr174 Cd74
Mcm3

Down-regulated or lower (300):
Ca11, Magi3, Bcas2, Rhob, Jak1, Plpbp, Eno3, Pink1, Cadm3, Ttll4, Safb2, Ltv1, Mtif3, Entrep2, Sgcb, Pdcd10, Uxs1, Cltc, Nup188, Pmm1, Gdpd1, Ubqln4, Asxl1, Nudt11, Iscu,
Mcat, Rap1gap2, Tmem19, Togaram1, Rims1, Spire2, Lrrtm4, Srgap2, Rasgrf2, Zgpat, Upk1a, Foxp4, Sntn, Diras2, Pde10a, Ubxn4, Shisa5, Atp2b2, Map3k12, Hus1b, Dcun1d3, Nat10, Map3k15, Rtn3, Ucn,
Cse1l, Susd4, Fcrl1, Pgap4, Ddx28, Cpne4, Piwil2, Kcnab1, Slitrk1, Rapgef1, Naxd, ZNF839, Gna12, Git1, Zfp385b, Bud23, Naa40, Whrn, Cenpw, Atp5pb, Psca, Zbtb33, Nit1, Ppp2r2d, Polg2,
Cnksr1, Htr1b, Tmem102, Ube3d, Rp1, Stx7, Gapdhs, Slitrk5, Slc32a1, KIAA1279, Iws1, C15ORF41, Diaph1, Thoc7, Msc, Qrich1, Dmxl2, Cgn, Haao, Tbl3, Inpp4b, Ppp1r37, Sowahd, MGC50722, Robo3,
Bcl7a, Cdk10, Abca3, Cul9, Tafa5, Por, Crebbp, Npm2, Spa17, Agk, Dync2li1, Dlat, Cep295, Rdh14, Xkr9, Capn5, Ddost, Oaz3, Dipk1b, Virma, Ctsb, Ppm1l, Pcm1, Cdkn2a, Rpl13a,
Zdhhc11, Ripor1, Aatk, Eapp, Atp5mc3, Ganab, Rassf3, Ndufa2, Rps6ka1, Kifc3, Dcun1d5, Klf8, Cygb, Klk8, Nsmce3, Tecpr2, Snupn, Vstm2b, Ndufb7, Ube2e1, Stk38, Mtdh, Cadm4, Adamts4, Gpatch1,
Acvr1b, ZNF597, Evi5, Hexb, Ruvbl2, Pccb, Tyw1, Rev3l, Ccdc88a, Sdhd, Ddx46, Pnpla5, Msl1, Pold3, Khnyn, Lypla2, Tmem35a, Srsf9, Vps41, Abo, Ccnt2, Hsdl1, Nqo1, Slc35b4, Dpp7,
Ctsg, Kif3a, Nsa2, Arhgef11, Immt, Rbsn, Ibtk, Fxr1, Ier5l, Gpbp1, Mnat1, Med14, Ppp6r3, Rprd2, Glmn, Mrps26, Fam171a1, Magi2, Cpne8, Cndp2, Pds5a, Taf1, Rnf157, Ahcyl1, Atp6v1e2,
Igf1r, Paqr9, Afg3l2, Pon2, Kif2a, C5ORF15, Pcyox1, Ckmt2, Fgd1, Irak3, Plxnb3, Hfe, Ube4b, Slc25a16, Lmtk2, Pkp2, Rit2, Sh3glb2, Usp44, Krt75, Mrpl2, Ddhd2, Sirt7, C19ORF10, Cops8,
Sars1, Irf2bp1, Id4, Stac, Taf8, Usp5, KIAA0586, Sap30l, Tmem8b, Ptges, Ptprk, Tmem151b, Cplx1, Pole4, KIAA1244, Sar1b, Nme1, C1galt1c1, Sfmbt2, Zfp637, Ccdc92, Tmem63b, FCGR1A, Lgsn, Psmb11,
Srpk1, Rnf133, Psme2, Rnf25, Tuba1a, Preb, Cdk8, Grid1, DYNLT1, Pdss2, Sel1l, Gfod2, Lgmn, Lamp1, Dpp10, Zdhhc17, Nek3, Dcaf15, Nsun7, Atxn2, Impa1, Ctr9, Agpat4, Galr3, Slc10a5,
C5ORF34, Net1, CDK11A, Xab2, Usp47, Sanbr, Zfp329, Zfp553, Rab28, Rufy1, Phf10, Upk3a, Nptx1, Elfn2, Dnttip1, Mettl1, Zic3, Rrn3, Kif3c, Lyar, Ddx52, Mfap1a, Atxn7l3, Phospho1, Gtf3c6

Set: lateral part of MM
